Exencephaly
Homo sapiens, Human Phenotype Ontology gene annotations

A malformation of the neural tube with a large amount of protruding brain tissue and absence of calvarium.

Identifier: HP:0030769
Parent terms: is a Open neural tube defect

Genes with this phenotype in their diseases (1):
- CEP41 (centrosomal protein 41): Joubert syndrome 15 (OMIM:614464, 1/5)
